MPO Gene-Phenotype Associations
Organism: Mus musculus (genes given as human orthologs)
Source: Harmonizome
observed phenotypes of transgenic mice collected from mouse phenotyping studies

## small mesencephalic trigeminal nucleus
reduced size of the group of sensory neurons residing in a long, narrow plate in the midbrain; axons pass with the trigeminal nerve (Mammalian Phenotype Ontology, MP_0000907)
Genes: BDNF, NTF3

## abnormal uterine receptivity
any alteration in the time sensitive process of uterine differentiation that occurs in response to implantation competent blastocysts and precedes and is necessary for embryo implantation (Mammalian Phenotype Ontology, MP_0009662)
Genes: LIF

## decreased anterior vermis size
smaller appearance of the narrow middle zone between the two hemispheres of the anterior lobe of the cerebellum (Mammalian Phenotype Ontology, MP_0000868)
Genes: EN1, FGF17

## thin atrioventricular cushion
reduced thickness of the mounds of embryonic connective tissue that bulge into the fetal atrioventricular canal (Mammalian Phenotype Ontology, MP_0000300)
Genes: CHD7, ERBB3

## abnormal cardiac mesenchyme morphology
any structural anomaly of the embryonic connective tissue made up of loosely aggregated mesenchymal cells, supported by interlaminar jelly, that gives rise to the developing cardiac structures (Mammalian Phenotype Ontology, MP_0011264)
Genes: ANKRD17, BMP4, ITGB1

## persistent hyperplastic primary vitreous
NT MGI. (Human Disease Ontology, DOID_0060282)
Genes: ALDH1A3, CDKN2A, NOTCH2, RARB, RXRA, STRA6

## increased interleukin-1 alpha secretion
increase in the production or release of an interleukin-1 subtype that occurs as a membrane-bound pro-protein form that is cleaved by proteases to form a secreted mature form; both membrane-bound and secreted forms of interleukin-1alpha are biologically active (Mammalian Phenotype Ontology, MP_0008654)
Genes: BPIFA1, CD300LF, CLEC6A, MEFV, MMP1

## abnormal mammary gland pattern
aberration in the spacing and arrangement of mammary glands that differentiate during early embryogenesis as it relates to the norm for the species (Mammalian Phenotype Ontology, MP_0009720)
Genes: FGFR2, HR, LEF1, NRG3, TBX3, TP63

## increased prostate gland adenocarcinoma incidence
Genes: ACP3, MSMB, PTEN

## decreased corticotroph cell number
reduced number of an anterior pituitary basophilic cell that produces adrenocorticotrophic hormone (ACTH) (Mammalian Phenotype Ontology, MP_0008341)
Genes: SMPD3, TBX19

## decreased urine calcium level
Genes: AKR1B1, CASR, SLC12A3, STK39, TFAP2B

## absent clavicle
missing one or both of the doubly curved long bone that forms part of the shoulder girdle and articulates with the sternum and the scapula (Mammalian Phenotype Ontology, MP_0004339)
Genes: RUNX2, TFAP2A

## abnormal forced expiratory flow rates
anomaly in the rates of airflow during forced vital capacity determination (Mammalian Phenotype Ontology, MP_0002297)
Genes: FGF10, HMGN5

## decreased lung endothelial cell proliferation
reduced ability of an endothelial cell in the pulmonary vasculature to undergo expansion by cell division (Mammalian Phenotype Ontology, MP_0011140)
Genes: DCBLD2, ID1

## small axillary lymph nodes
reduced size of the lymph nodes located around the axillary vein that receive lymphatic drainage from the upper or forelimb, scapular region and pectoral region (Mammalian Phenotype Ontology, MP_0009632)
Genes: CTNNB1

## increased lysosomal enzyme secretion
production or secretion of glycoprotein hydrolytic enzymes is increased compared to normal (Mammalian Phenotype Ontology, MP_0003174)
Genes: HPS1, HPS4, M6PR, NAGPA

## increased keratohyalin granule size
increased size of the irregularly shaped basophilic granules in the cells of the stratum granulosum of the epidermis that may play a role in keratinization and barrier function (Mammalian Phenotype Ontology, MP_0009606)
Genes: KRT10, LBR

## pituitary intermediate lobe hyperplasia
overdevelopment or increased size, usually due to increased cell number, of the thin boundary between the adenohypophysis and neurohypophysis of the pituitary that produces melanocyte stimulating hormone (MSH); this area is small or absent in mammalian adults (Mammalian Phenotype Ontology, MP_0008371)
Genes: CDKN1B, DRD2, TPX2

## increased bronchioalveolar stem cell number
greater numbers of a respiratory stem cell found at the junction of the terminal (conductive) bronchiole and the respiratory bronchiole, which gives rise to alveolar cell types and Clara cells in response to lung injury (Mammalian Phenotype Ontology, MP_0010829)
Genes: CDKN2C

## ureter urothelium hyperplasia
overdevelopment or increased size, usually due an increased number of cells, of the luminal epithelium of the tube that conducts the urine from the renal pelvis to the bladder (Mammalian Phenotype Ontology, MP_0000535)
Genes: CLDN4

## abnormal submucous nerve plexus morphology
any structural anomaly of the gangliated plexus of unmyelinated nerve fibers that ramify the stomach and intestinal submucosa (Mammalian Phenotype Ontology, MP_0010800)
Genes: GDNF

## abnormal renal vascular resistance
deviation from the normal force opposing blood flow in the kidney blood vessels (Mammalian Phenotype Ontology, MP_0005529)
Genes: AGTR2, CYBB, MAS1, NT5E, PTGER3, PTGS1

## abnormal pineal gland melatonin secretion
anomaly in the production and/or release of a catecholamine hormone by the pineal body that controls behavior influenced by seasonal changes (Mammalian Phenotype Ontology, MP_0011729)
Genes: AANAT

## patent tricuspid valve
the tricuspid valve remains open during the cardiac cycle (Mammalian Phenotype Ontology, MP_0010628)
Genes: PAX3

## increased susceptibility to induced muscular atrophy
greater than expected wasting of muscle tissue after experimental manipulation (starvation, neurectomy, immobilization, etc) (Mammalian Phenotype Ontology, MP_0004065)
Genes: CTH

## abnormal left-right axis symmetry of the somites
anomaly in the formation or development of the somites in relation to the left and right sides of the body (Mammalian Phenotype Ontology, MP_0005224)
Genes: DISP1, HES7, NOTCH1, PBX1, ZIC3

## increased thyroid c-cell carcinoma incidence
greater than the expected number of a malignant neoplasm derived from the calcitonin producing C-cells of the thyroid gland, occurring in a specific population in a given time period (Mammalian Phenotype Ontology, MP_0010345)
Genes: RB1

## decreased cervical vertebrae number
reduced number of the seven bony segments of the spine located anterior to the thoracic vertebrae and caudal to the skull (Mammalian Phenotype Ontology, MP_0004646)
Genes: RETREG3, LFNG

## increased frequency of paradoxical sleep
increased incidence or duration of the sleep stage in which dreams occur and the body undergoes marked changes including rapid eye movement, loss of reflexes, and increased pulse rate and brain activity (Mammalian Phenotype Ontology, MP_0012287)
Genes: HCRT

## decreased heart left ventricle weight
less than average weight of the left ventricle compared to the average (Mammalian Phenotype Ontology, MP_0003916)
Genes: AGTR2, TERC, TLR2

